positive regulation of exocytosis
Candidozyma auris, Gene Ontology annotations

Any process that activates or increases the frequency, rate or extent of exocytosis.

Identifier: GO:0045921
Synonyms: up regulation of exocytosis; up-regulation of exocytosis; upregulation of exocytosis
Parent terms: is a regulation of exocytosis; is a positive regulation of secretion by cell
Regulates: positively regulates exocytosis
Aspect: biological process
Evidence codes: IEA electronic annotation

Genes annotated directly (2):
- B9J08_002223: acts upstream of or within, IEA
- B9J08_000822: acts upstream of or within, IEA
